Organism: Mus musculus
Source: miEAA, GO Annotations indirect mature

microRNAs (9):
mmu-miR-3073a-3p, mmu-miR-30a-5p, mmu-miR-30b-5p, mmu-miR-30c-5p, mmu-miR-30d-5p, mmu-miR-30e-5p, mmu-miR-362-5p, mmu-miR-384-5p, mmu-miR-654-3p

microRNA set: succinate transmembrane transport (GO:0071422)
